Organism: Rattus norvegicus
Source: Rat Genome Database, Mammalian Phenotype annotations

Genes whose perturbation gives this phenotype (1):
- Pmch (pro-melanin-concentrating hormone): PMID:23555928; PMID:19934402

Phenotype: decreased body fat mass
decreased physical bulk or volume of fat in the whole body
Identifier: MP:0014143
Parent terms: is a abnormal body fat mass
